GO term: regulation of meiosis I
Species: Rattus norvegicus
Database: Gene Ontology annotations
Description: Any process that modulates the rate, frequency, or extent of meiosis I, a cell cycle process comprising the steps by which a cell progresses through the first phase of meiosis, in which cells divide and homologous chromosomes are paired and segregated from each other, producing two daughter cells.
Identifier: GO:0060631
Parent terms: is a regulation of meiotic nuclear division
Regulates: regulates meiosis I
Child terms with annotated genes: positive regulation of meiosis I (4); regulation of meiosis I spindle assembly checkpoint (1)
Aspect: biological process
Evidence codes: IEA electronic annotation; ISO sequence orthology

Genes annotated directly (2):
- Psma8 (proteasome 20S subunit alpha 8): involved in, IEA; ISO
- Wee2 (WEE2 oocyte meiosis inhibiting kinase): involved in, ISO

Further genes annotated to more specific terms (5):
- Dmrt1 (doublesex and mab-3 related transcription factor 1)
- Eif4g3 (eukaryotic translation initiation factor 4 gamma, 3)
- Piwil2 (piwi-like RNA-mediated gene silencing 2)
- Prdm9 (PR/SET domain 9)
- Zwint (ZW10 interacting kinetochore protein)
